# gga-miR-1802

Organism: Gallus gallus
Source: miRDB v6.0
Method: targets predicted by MirTarget, scored from 50 to 100; a score above 80 is most likely real

Predicted targets, score 80 to 90 (16):
DIEXF, ZFYVE26, PDGFD, TNFRSF11B, YY2, PCDH10, GUCY1A3, USP14, SNRPB2, CCSER1, MFSD4A, FNBP1L, NCOA5, RAB5C, TSNARE1, PDE5A

Predicted targets, score 90 to 100 (4):
- RNF103 (ring finger protein 103)
- OSTC (oligosaccharyltransferase complex non-catalytic subunit)
- USP7 (ubiquitin specific peptidase 7)
- NIPA1 (non imprinted in Prader-Willi/Angelman syndrome 1)

Transcript models since retired from RefSeq, score 80 or more (21):
XM_004939910, XM_004939911, XM_004941236, XM_004941237, XM_004941238, XM_004941239, XM_015282881, XM_015282882, XM_015282883, XM_015282884, XM_015282885, XM_015282886, XM_015282887, XM_015282888, XM_015282889, XM_015282890, XM_015282891, XM_015282892, XM_015290719, XM_418290, XM_420631
